Organism: Homo sapiens
Source: Enrichr library Jensen TISSUES
Set type: genes or proteins expressed in a tissue or cell type
Resource: http://tissues.jensenlab.org/

Genes (9):
- KRT4 (keratin 4)
- SPDEF (SAM pointed domain containing ETS transcription factor)
- FOXA3 (forkhead box A3)
- FCGBP (Fc gamma binding protein)
- DNAI2 (dynein axonemal intermediate chain 2)
- KRT12 (keratin 12)
- GAL3ST2 (galactose-3-O-sulfotransferase 2)
- GCNT3 (glucosaminyl (N-acetyl) transferase 3, mucin type)
- PHF13 (PHD finger protein 13)

Gene set: Goblet_cell
